microRNA set: alpha-(1->3)-fucosyltransferase activity (GO:0046920)
Species: Mus musculus
Database: miEAA, GO Annotations indirect mature

microRNAs (14):
- mmu-miR-692
- mmu-miR-190a-5p
- mmu-miR-149-5p
- mmu-let-7b-5p
- mmu-miR-9-5p
- mmu-miR-7b-5p
- mmu-miR-24-3p
- mmu-miR-1195
- mmu-miR-15a-5p
- mmu-miR-223-3p
- mmu-miR-3089-5p
- mmu-miR-297a-5p
- mmu-miR-363-5p
- mmu-miR-136-5p
